identical protein binding (part 3 of 4)
Homo sapiens, Gene Ontology annotations

Binding to an identical protein or proteins.

Identifier: GO:0042802
Synonyms: isoform-specific homophilic binding
Parent terms: is a protein binding
Child terms with annotated genes: protein homodimerization activity (723)
Aspect: molecular function
Further genes annotated only to more specific terms: 429
Evidence codes: EXP inferred from experiment; IBA biological aspect of ancestor; IDA direct assay; IEA electronic annotation; IMP mutant phenotype; IPI physical interaction; ISS sequence or structural similarity; NAS non-traceable author statement; TAS traceable author statement

Genes annotated directly, continued:
- GLRX3: enables, IPI with GLRX3 PMID:25416956; IPI with GLRX3 PMID:26302480; IPI with GLRX3 PMID:27519415
- TAF5: enables, IPI with TAF5 PMID:17227857
- CTPS2: enables, IPI with CTPS2 PMID:16189514; IPI with CTPS2 PMID:25416956; IPI with CTPS2 PMID:31515488; IPI with CTPS2 PMID:31873303; 1 more
- SOD1: enables, IPI with SOD1 PMID:17592131; IPI with SOD1 PMID:19022905; IPI with SOD1 PMID:19171884; IPI with SOD1 PMID:19369197; 5 more
- RCAN1: enables, IPI with RCAN1 PMID:24021800
- EBP: enables, IPI with EBP PMID:32296183
- HGD: enables, IPI with HGD PMID:25416956; IPI with HGD PMID:32296183
- BAX: enables, IPI with BAX (occurs in mitochondrion; occurs in cytosol) PMID:10620504; IPI with BAX (occurs in mitochondrion; occurs in cytosol) PMID:14963330; IPI with BAX PMID:16113678; IPI with BAX PMID:17024184; 13 more
- CASKIN1: enables, IPI with CASKIN1 PMID:21763699; IPI with CASKIN1 PMID:22153505
- NFKB1: enables, IPI with NFKB1 PMID:12482991; IPI with NFKB1 PMID:12832462; IPI with NFKB1 PMID:21988832; IPI with NFKB1 PMID:25609649; 1 more
- CEP70: enables, IPI with CEP70 PMID:25416956; IPI with CEP70 PMID:27107012
- USF1: enables, IPI with USF1 PMID:25416956; IPI with USF1 PMID:32296183; IEA
- PM20D2: enables, IPI with PM20D2 PMID:32296183
- PSAT1: enables, IPI with PSAT1 PMID:32296183
- TRAF4: enables, IPI with TRAF4 PMID:24311986; IPI with TRAF4 PMID:25416956; IPI with TRAF4 PMID:27107012; IPI with TRAF4 PMID:32296183; 1 more
- CNR1: enables, IPI with CNR1 PMID:20590567; IPI with CNR1 PMID:28734930
- FTH1: enables, IPI with FTH1 PMID:25416956; IPI with FTH1 PMID:31515488; IPI with FTH1 PMID:33087927
- ALDH5A1: enables, IPI with ALDH5A1 PMID:16199352
- LY6G5B: enables, IDA PMID:17008713
- SDCBP2 (syndecan binding protein 2): enables, IPI with SDCBP2 PMID:25416956; IPI with SDCBP2 PMID:27107012
- TRIM22: enables, IPI with TRIM22 PMID:17156811; IEA
- SYNE1: enables, IPI with SYNE1 PMID:12163176; IEA
- TFG (trafficking from ER to golgi regulator): enables, IPI with TFG PMID:16169070; IPI with TFG PMID:25416956; IPI with TFG PMID:27107012; IPI with TFG PMID:32296183; 1 more
- KCNRG: enables, IPI with KCNRG PMID:16189514; IPI with KCNRG PMID:19447967; IPI with KCNRG PMID:25416956; IPI with KCNRG PMID:32296183; 1 more
- SHKBP1: enables, IPI with SHKBP1 PMID:32296183
- CASP1: enables, IMP PMID:11432859; IPI with CASP1 PMID:24630722; IPI with CASP1 PMID:27043298
- MYO6: enables, IPI with MYO6 PMID:18511944
- IKBKE: enables, IPI with IKBKE PMID:24882218
- CLEC7A: enables, IPI with CLEC7A PMID:32296183
- SH3GL1: enables, IPI with SH3GL1 PMID:16115810; IPI with SH3GL1 PMID:16189514; IPI with SH3GL1 PMID:21900206; IPI with SH3GL1 PMID:32296183
- ATXN1: enables, IPI with ATXN1 PMID:11001934; IPI with ATXN1 PMID:15893665; IPI with ATXN1 PMID:16713569; IPI with ATXN1 PMID:18337722; 2 more
- MBL2: enables, IPI with MBL2 PMID:21106539; IPI with MBL2 PMID:21383675; IPI with MBL2 PMID:22607836; IPI with MBL2 PMID:25579818; 1 more
- SLC13A5: enables, IPI with SLC13A5 PMID:33597751
- NUDT16: enables, IPI with NUDT16 PMID:26121039
- CTPS1: enables, IPI with CTPS1 PMID:25416956; IPI with CTPS1 PMID:32296183; IBA
- ALCAM: enables, IPI with ALCAM PMID:26146185; IPI with ALCAM PMID:35922511
- SOAT1: enables, IPI with SOAT1 PMID:32433613; IPI with SOAT1 PMID:32433614
- THRSP: enables, IPI with THRSP PMID:25416956; IPI with THRSP PMID:32296183; IEA
- FTL: enables, IPI with FTL PMID:16169070; IPI with FTL PMID:16189514; IPI with FTL PMID:16790936; IPI with FTL PMID:25416956; 3 more
- CXCL5: enables, IDA PMID:24695525
- ABI2: enables, IPI with ABI2 PMID:25416956; IPI with ABI2 PMID:29892012; IPI with ABI2 PMID:32296183
- UBA3: enables, IPI with UBA3 PMID:25416956; IPI with UBA3 PMID:32296183
- DDI2: enables, IDA PMID:27461074
- PBLD: enables, IPI with PBLD PMID:25416956; IPI with PBLD PMID:32296183
- SIGMAR1: enables, IPI with SIGMAR1 PMID:27042935; IPI with SIGMAR1 PMID:30291362
- HPGD: enables, IPI with HPGD PMID:21072165; IEA
- UGDH: enables, IPI with UGDH PMID:25416956; IPI with UGDH PMID:32001716
- KCNIP2: enables, IPI with KCNIP2 PMID:15358149
- KRTAP10-8: enables, IPI with KRTAP10-8 PMID:25416956; IPI with KRTAP10-8 PMID:32296183
- GFAP: enables, IPI with GFAP PMID:25416956; IPI with GFAP PMID:25910212; IPI with GFAP PMID:32296183
- LY6G6D: enables, IDA PMID:17008713; IEA
- CLEC2A (C-type lectin domain family 2 member A): enables, IPI with CLEC2A PMID:20194751; IPI with CLEC2A PMID:23803857
- GLTP: enables, IPI with GLTP PMID:22078563
- BEST1: enables, IPI with BEST1 PMID:19372599
- SLC16A7: enables, IDA PMID:32415067
- GLRA1: enables, IPI with GLRA1 PMID:23994010
- TCF4: enables, IPI with TCF4 PMID:10903890; IPI with TCF4 PMID:25609649; IEA
- ZRSR2: enables, IPI with ZRSR2 PMID:32296183
- ZP2: enables, IPI with ZP2 PMID:26879157
- EPM2AIP1: enables, IPI with EPM2AIP1 PMID:25416956; IPI with EPM2AIP1 PMID:32296183
- ACP3: enables, IPI with ACP3 PMID:18083097; IPI with ACP3 PMID:24657436
- TOGARAM1: enables, IPI with TOGARAM1 PMID:32453716
- BRI3: enables, IDA PMID:15606899
- LTBR: enables, IPI with LTBR PMID:20732415
- FYN: enables, IPI with FYN PMID:14993658; IPI with FYN PMID:25156556; IPI with FYN PMID:27001024
- BAK1: enables, IPI with BAK1 PMID:10950869; IPI with BAK1 PMID:15901672; IPI with BAK1 PMID:16439990; IPI with BAK1 PMID:17024184; 5 more
- APLP2: enables, IPI with APLP2 PMID:16193067
- RBMY1F: enables, IPI with UniProtKB:Q15415 PMID:25416956; IPI with UniProtKB:Q15415 PMID:32296183
- B2M: enables, IPI with B2M PMID:17108084; IPI with B2M PMID:18579777; IPI with B2M PMID:19172750; IPI with B2M PMID:19564620; 6 more
- CRYZL1: enables, IDA PMID:37267906
- PRC1: enables, IPI with PRC1 PMID:16603632; IPI with PRC1 PMID:20691902; IPI with PRC1 PMID:23870126
- ATL3: enables, IDA PMID:18270207
- ATXN3: enables, IPI with ATXN3 PMID:16525503; IPI with ATXN3 PMID:22129356
- ATF1: enables, IPI with ATF1 PMID:20102225; IPI with ATF1 PMID:21045134
- LYZ: enables, IPI with LYZ PMID:23353684
- IFI35: enables, IDA PMID:10950963
- HEXIM1: enables, IPI with HEXIM1 PMID:17724342; IPI with HEXIM1 PMID:31515488
- RBBP8: enables, IPI with RBBP8 PMID:25558984
- BCL6: enables, IPI with BCL6 PMID:25416956; IPI with BCL6 PMID:32296183
- MMAA: enables, IDA PMID:20876572; IPI with MMAA PMID:20876572
- TEK: enables, IPI with TEK PMID:19424712
- MID1: enables, IPI with MID1 PMID:22493164; IPI with MID1 PMID:22829933; IPI with MID1 PMID:25416956; IPI with MID1 PMID:32296183
- SERPINA1 (serpin family A member 1): enables, IPI with SERPINA1 PMID:11057674; IPI with SERPINA1 PMID:18923394; IPI with SERPINA1 PMID:21909074; IPI with SERPINA1 PMID:22405009
- TM6SF2: enables, IPI with TM6SF2 PMID:32296183
- MATR3: enables, IPI with MATR3 PMID:25416956; IPI with MATR3 PMID:32296183
- HVCN1: enables, IPI with HVCN1 PMID:18509058; IEA
- FSBP: enables, IPI with FSBP PMID:19060904; IPI with FSBP PMID:25416956
- CARD9: enables, IPI with CARD9 PMID:32296183
- COLEC11: enables, IPI with COLEC11 PMID:20956340; IPI with COLEC11 PMID:24174618
- ZBTB26: enables, IPI with ZBTB26 PMID:25416956; IPI with ZBTB26 PMID:32296183
- SLC26A6: enables, IPI with SLC26A6 PMID:32296183
- BOLL: enables, IPI with BOLL PMID:15806553
- AIM2: enables, IPI with AIM2 PMID:19158676; IPI with AIM2 PMID:24630722; IEA
- POU3F2 (POU class 3 homeobox 2): enables, IPI with POU3F2 PMID:11029584
- DRD2: enables, IPI with DRD2 PMID:18668123; IPI with DRD2 PMID:23624386; IPI with DRD2 PMID:23637801; IPI with DRD2 PMID:28734930; 1 more
- IFI16: enables, IPI with IFI16 PMID:24237704; IPI with IFI16 PMID:9718316
- SMAD1: enables, IPI with SMAD1 PMID:11779505; IPI with SMAD1 PMID:15231748; IPI with SMAD1 PMID:9111321; IEA
- KCNK4: enables, IPI with KCNK4 PMID:22282805; IPI with KCNK4 PMID:25471887
- SEPHS1: enables, IPI with SEPHS1 PMID:16189514; IPI with SEPHS1 PMID:21516116; IPI with SEPHS1 PMID:25416956; IPI with SEPHS1 PMID:32296183
- GKAP1: enables, IPI with GKAP1 PMID:25416956; IPI with GKAP1 PMID:32296183
- HTRA4: enables, IPI with HTRA4 PMID:25002585; IPI with HTRA4 PMID:31036715; IPI with HTRA4 PMID:31470122
- GPR152: enables, IPI with GPR152 PMID:32296183
- BAIAP2: enables, IPI with BAIAP2 PMID:11696321; IPI with BAIAP2 PMID:14752106; IPI with BAIAP2 PMID:24076653; IPI with BAIAP2 PMID:24584464; 1 more
- PTK6 (protein tyrosine kinase 6): enables, IPI with PTK6 PMID:15056653; IPI with PTK6 PMID:18719096; IPI with PTK6 PMID:19401189
- APCDD1 (APC down-regulated 1): enables, IPI with APCDD1 PMID:20393562
- DNM1L: enables, IPI with DNM1L PMID:18353969; IPI with DNM1L PMID:20850011; IPI with DNM1L PMID:21701560; IPI with DNM1L PMID:23584531; 3 more
- PFKP: enables, IPI with PFKP PMID:25985179
- NMNAT1: enables, IPI with NMNAT1 PMID:21516116; IPI with NMNAT1 PMID:25416956; IPI with NMNAT1 PMID:25502805; IPI with NMNAT1 PMID:31515488; 1 more
- SRRM4: enables, IPI with SRRM4 PMID:32296183
- TBL1X: enables, IPI with TBL1X PMID:21240272
- AKIRIN2: enables, IPI with AKIRIN2 PMID:32296183
- IKZF1: enables, IPI with IKZF1 PMID:32296183
- MRFAP1L1 (Morf4 family associated protein 1 like 1): enables, IPI with MRFAP1L1 PMID:25416956; IPI with MRFAP1L1 PMID:27107012
- CLDN3: enables, IPI with CLDN3 PMID:25849148; IDA PMID:28028216; IDA PMID:36008380; IEA
- SEPTIN7: enables, IPI with SEPTIN7 PMID:22064074
- ARHGAP4: enables, IPI with ARHGAP4 PMID:26365803
- TNPO3: enables, IPI with TNPO3 PMID:22872640
- ICOSLG: enables, IPI with ICOSLG PMID:16951355
- CEACAM6: enables, IPI with CEACAM6 PMID:21982860; IDA PMID:26483485; IPI with CEACAM6 PMID:26483485; IPI with CEACAM6 PMID:32296183; 1 more
- MIF4GD: enables, IPI with MIF4GD PMID:23286197; IPI with MIF4GD PMID:23804756; IEA
- PFKM: enables, IPI with PFKM PMID:25416956; IPI with PFKM PMID:6444721; IEA
- DPP4: enables, IPI with DPP4 PMID:22001206
- SIRAL2 (SIR2 antiphage like 2): enables, IPI with SIRAL2 PMID:25416956; IPI with SIRAL2 PMID:32296183
- GRB2: enables, IPI with GRB2 (occurs in cytoplasm; occurs in membrane) PMID:12577067; IPI with GRB2 (occurs in cytoplasm; occurs in membrane) PMID:22536782; IPI with GRB2 (occurs in cytoplasm; occurs in membrane) PMID:22726438
- SUN2: enables, IPI with SUN2 PMID:22632968; IPI with SUN2 PMID:33058875
- TUBG1 (tubulin gamma 1): enables, IPI with TUBG1 PMID:18388201; IPI with TUBG1 PMID:29568061; IPI with TUBG1 PMID:35271311
- BCCIP: enables, IPI with BCCIP PMID:27694622
- EPDR1: enables, IDA PMID:30729188
- ORAI1: enables, IPI with ORAI1 PMID:18757751; IPI with ORAI1 PMID:19249086; IPI with ORAI1 PMID:20018736; IPI with ORAI1 PMID:20194792; 1 more
- SH3GL3: enables, IPI with SH3GL3 PMID:16115810; IPI with SH3GL3 PMID:21900206
- TARS1: enables, IPI with TARS1 PMID:25824639
- TNS2: enables, IPI with TNS2 PMID:32296183
- SEMA4D: enables, IPI with SEMA4D PMID:20877282
- NT5E: enables, IDA PMID:22997138; IDA PMID:23142347; IDA PMID:34403084
- GIPC2: enables, IPI with GIPC2 PMID:25416956; IPI with GIPC2 PMID:32296183
- GRIP1: enables, IPI with GRIP1 PMID:36115835
- ABI3: enables, IPI with ABI3 PMID:25416956; IPI with ABI3 PMID:32296183
- TRAIP: enables, IPI with TRAIP PMID:32296183
- ABCG2: enables, IPI with ABCG2 PMID:16870176; IPI with ABCG2 PMID:17098188; IPI with ABCG2 PMID:19506252; IPI with ABCG2 PMID:20399185; 2 more
- RPRD1A: enables, IPI with RPRD1A PMID:24997600; IEA
- BMP1: enables, IPI with BMP1 PMID:19429706
- DRG1: enables, IPI with DRG1 PMID:23711155
- DNAL4: enables, IPI with DNAL4 PMID:32296183
- KIFC3: enables, IPI with KIFC3 PMID:32296183
- ACTN3: enables, IPI with ACTN3 PMID:32296183; IEA
- MAT2A: enables, IPI with MAT2A PMID:25416956; IPI with MAT2A PMID:32296183
- FICD: enables, IPI with FICD PMID:22266942; IPI with FICD PMID:25435325
- PCYT1A: enables, IPI with PCYT1A PMID:32296183
- PRRT1: enables, IPI with PRRT1 PMID:32296183
- NFE2L1: enables, IPI with NFE2L1 PMID:20102225; IPI with NFE2L1 PMID:23661758
- DMRT1: enables, IPI with DMRT1 PMID:26005864; IEA
- S100A2 (S100 calcium binding protein A2): enables, IPI with S100A2 PMID:16189514; IPI with S100A2 PMID:22394450; IPI with S100A2 PMID:25416956; IPI with S100A2 PMID:32296183; 1 more
- SRR: enables, IPI with SRR PMID:15681805; IPI with SRR PMID:32296183; IEA
- SRSF11: enables, IPI with SRSF11 PMID:32296183
- KCTD9: enables, IPI with KCTD9 PMID:21516116; IPI with KCTD9 PMID:32296183
- PYGL: enables, IPI with PYGL PMID:10980448
- ZBTB9 (zinc finger and BTB domain containing 9): enables, IPI with ZBTB9 PMID:32296183
- GBP3: enables, IPI with GBP3 PMID:21151871
- ALDH7A1: enables, IDA PMID:20207735; IPI with ALDH7A1 PMID:32296183
- CHMP1A: enables, IPI with CHMP1A PMID:16730941; IPI with CHMP1A PMID:32296183
- KCTD17: enables, IPI with KCTD17 PMID:16189514
- NUP153: enables, IPI with NUP153 PMID:23238392
- CCNC: enables, IPI with CCNC PMID:32296183
- OFD1: enables, IPI with OFD1 PMID:17761535
- SFRP1: enables, IPI with SFRP1 PMID:10347172
- GPSM2: enables, IPI with GPSM2 PMID:15537540
- TNFRSF10A (TNF receptor superfamily member 10a): enables, IDA PMID:19090789
- C1S: enables, IPI with C1S PMID:12788922; IPI with C1S PMID:2387866
- CS: enables, IPI with CS PMID:31141475
- HNRNPK: enables, IPI with HNRNPK PMID:16004877; IPI with HNRNPK PMID:16189514; IPI with HNRNPK PMID:22365833; IPI with HNRNPK PMID:25416956; 3 more
- CEP55: enables, IPI with CEP55 PMID:17853893; IPI with CEP55 PMID:25416956; IPI with CEP55 PMID:31515488
- MSI2: enables, IPI with MSI2 PMID:30367664
- NUFIP1: enables, IPI with NUFIP1 PMID:17636026
- CFHR1: enables, IPI with CFHR1 PMID:19528535; IPI with CFHR1 PMID:23487775; IPI with CFHR1 PMID:23728178; IPI with CFHR1 PMID:31273197; 1 more
- RASAL3: enables, IPI with RASAL3 PMID:32296183
- GABRB3: enables, IPI with GABRB3 PMID:16537435; IPI with GABRB3 PMID:24909990
- STAT2: enables, IPI with STAT2 PMID:40205054; IPI with STAT2 PMID:8605877
- CAV1: enables, IPI with CAV1 PMID:25006397; IEA
- UNC45A: enables, IPI with UNC45A PMID:40125554
- KCTD15: enables, IPI with KCTD15 PMID:27152988; IEA
- GRPEL1: enables, IPI with GRPEL1 PMID:32296183; IEA
- ACTB: enables, IPI with ACTB PMID:16189514; IPI with ACTB PMID:17404223; IPI with ACTB PMID:18234857; IPI with ACTB PMID:19000816; 8 more
- CD6: enables, IPI with CD6 PMID:26146185
- IRF3: enables, IPI with IRF3 PMID:15841462; IPI with IRF3 PMID:16301520; IPI with IRF3 PMID:18725644; IPI with IRF3 PMID:19416887; 13 more
- RPL7: enables, IPI with RPL7 PMID:8441630
- DAO: enables, IPI with DAO PMID:16616139; IPI with DAO PMID:19309736
- UGP2: enables, IPI with UGP2 PMID:16189514; IPI with UGP2 PMID:21988832; IPI with UGP2 PMID:25416956; IPI with UGP2 PMID:32296183
- GP1BB: enables, IPI with GP1BB PMID:18674540
- CEACAM1: enables, IPI with CEACAM1 PMID:19948502; IPI with CEACAM1 PMID:21982860; IDA PMID:26483485; IPI with CEACAM1 PMID:26483485; 2 more
- DGKH: enables, IPI with DGKH PMID:12810723
- ACE2: enables, IPI with ACE2 (occurs in cell surface) PMID:32275855; IPI with ACE2 (occurs in cell surface) PMID:32678978; IPI with ACE2 (occurs in cell surface) PMID:33262453; IPI with ACE2 (occurs in cell surface) PMID:34867130
- DISC1: enables, IPI with DISC1 PMID:30561706; IEA
- BLMH: enables, IPI with BLMH PMID:16189514; IPI with BLMH PMID:25416956; IPI with BLMH PMID:31515488; IPI with BLMH PMID:32296183
- CEP85: enables, IDA PMID:29712910
- SLAMF6: enables, IPI with SLAMF6 PMID:15153464; IPI with SLAMF6 PMID:35922511
- CBY1 (chibby 1, beta catenin antagonist): enables, IPI with CBY1 PMID:15194699
- KHDRBS3: enables, IDA PMID:10332027; IDA PMID:10749975
- AQP3: enables, IPI with AQP3 PMID:32296183
- GCH1: enables, IPI with GCH1 PMID:11087827
- HNRNPC: enables, IPI with HNRNPC PMID:16189514; IPI with HNRNPC PMID:21516116; IPI with HNRNPC PMID:22365833; IPI with HNRNPC PMID:25416956; 1 more
- RIPK2: enables, IPI with RIPK2 PMID:25416956; IPI with RIPK2 PMID:32296183
- ZP4: enables, IPI with ZP4 PMID:26879157
- MCIDAS: enables, IPI with MCIDAS PMID:21543332
- DCTD: enables, IPI with DCTD PMID:16189514; IPI with DCTD PMID:21988832; IPI with DCTD PMID:32296183
- TG: enables, IDA PMID:32025030; IDA PMID:8626858; IEA
- HPCA: enables, IDA PMID:28398555
- TNFSF18: enables, IPI with TNFSF18 PMID:18040044; IPI with TNFSF18 PMID:18378892; IEA
- CD79A: enables, IDA PMID:14967045
- CLC: enables, IPI with CLC PMID:25416956; IPI with CLC PMID:32296183
- PDIA3: enables, IPI with PDIA3 PMID:16905107
- COG4: enables, IPI with COG4 PMID:19651599
- KLHL7: enables, IPI with KLHL7 (occurs in perinuclear region of cytoplasm) PMID:21828050
- HSPB8: enables, IPI with HSPB8 PMID:14594798
- S100A12: enables, IPI with S100A12 PMID:19386136; IEA
- ABCD4: enables, IPI with ABCD4 (occurs in lysosomal membrane) PMID:27456980; IPI with ABCD4 (occurs in lysosomal membrane) PMID:40205054
- LNX1: enables, IPI with LNX1 PMID:25416956; IPI with LNX1 PMID:36115835; IEA
- PADI6: enables, IDA PMID:38656308; IDA PMID:39286527
- SH3GLB1: enables, IPI with SH3GLB1 PMID:19805544; IPI with SH3GLB1 PMID:20562859; IPI with SH3GLB1 PMID:23414517; IPI with SH3GLB1 PMID:25416956; 1 more
- TLNRD1: enables, IPI with TLNRD1 PMID:32296183
- HOXA1: enables, IPI with HOXA1 PMID:21516116; IPI with HOXA1 PMID:25416956; IPI with HOXA1 PMID:30886144; IPI with HOXA1 PMID:32296183
- MNT: enables, IPI with MNT PMID:9184233
- CALHM1: enables, IPI with CALHM1 PMID:18585350
- MAD2L1: enables, IPI with MAD2L1 PMID:16525508; IPI with MAD2L1 PMID:18022367; IPI with MAD2L1 PMID:18318601; IPI with MAD2L1 PMID:21041666; 1 more
- HTRA2: enables, IPI with HTRA2 PMID:11967569
- PAXX: enables, IPI with PAXX PMID:25574025
- GMEB1: enables, IPI with GMEB1 PMID:10386584; IPI with GMEB1 PMID:10894151
- AMPD2: enables, IPI with AMPD2 PMID:32296183
- FBLN1: enables, IDA PMID:1400330; IDA PMID:25661773; IPI with FBLN1 PMID:25661773; IDA PMID:9278415
- NUTF2: enables, IPI with NUTF2 PMID:19098896; IPI with NUTF2 PMID:25416956
- FNBP1: enables, IPI with FNBP1 PMID:15252009; IPI with FNBP1 PMID:17512409
- KCNK1: enables, IPI with KCNK1 PMID:20498050; IPI with KCNK1 PMID:22282804; IEA
- DNM3: enables, IPI with DNM3 PMID:26302298
- PPARG: enables, IPI with PPARG PMID:17937915; IPI with PPARG PMID:25609649
- GFOD1: enables, IDA PMID:38946427
- ARMC9: enables, IPI with ARMC9 PMID:32453716
- SPG11: enables, IPI with SPG11 PMID:40175557
- PEX14: enables, IPI with PEX14 PMID:12488033
- SAMHD1: enables, IPI with SAMHD1 PMID:22056990; IPI with SAMHD1 PMID:24141705
- CHEK2: enables, IPI with CHEK2 PMID:16794575; IPI with CHEK2 PMID:18239682
- IFI27: enables, IDA PMID:27673746
- AICDA: enables, IPI with AICDA PMID:19412186
- NLRP3: enables, IPI with NLRP3 PMID:23582325; IPI with NLRP3 PMID:24630722; IPI with NLRP3 PMID:29408806
- EID2B: enables, IPI with EID2B PMID:15970276
- TRAF5: enables, IPI with TRAF5 PMID:22493164; IPI with TRAF5 PMID:25416956; IPI with TRAF5 PMID:32296183; IEA
- SPOP: enables, IPI with SPOP PMID:22632832; IPI with SPOP PMID:35512704
- CBX3: enables, IPI with CBX3 (occurs in nucleus) PMID:19486527; IPI with CBX3 (occurs in nucleus) PMID:21888893
- HSF1 (heat shock transcription factor 1): enables, IDA PMID:11583998; IDA PMID:16554823; IPI with HSF1 PMID:26727490; IDA PMID:26754925; 4 more
- ACY1 (aminoacylase 1): enables, IPI with ACY1 PMID:16189514; IPI with ACY1 PMID:21516116; IPI with ACY1 PMID:25502805; IPI with ACY1 PMID:31515488; 1 more
- PSMD4: enables, IPI with PSMD4 PMID:16990800; IPI with PSMD4 PMID:19931242
- SH3GLB2: enables, IPI with SH3GLB2 PMID:20562859; IPI with SH3GLB2 PMID:27107012
- TNIP1: enables, IPI with TNIP1 PMID:21988832; IPI with TNIP1 PMID:25416956; IPI with TNIP1 PMID:30561431; IPI with TNIP1 PMID:32296183
- PNPT1: enables, IPI with PNPT1 PMID:19509288
- NLRP7: enables, IPI with NLRP7 PMID:25082979
- TP53BP2: enables, IPI with TP53BP2 PMID:18448430
- KCNJ2 (potassium inwardly rectifying channel subfamily J member 2): enables, IPI with KCNJ2 PMID:32296183; IEA
- GJB2: enables, IPI with GJB2 PMID:17551008; IPI with GJB2 PMID:19340074
- SUB1: enables, IPI with SUB1 PMID:16415882; IMP PMID:16605275; IPI with SUB1 PMID:25416956; IPI with SUB1 PMID:32296183
- EZR: enables, IPI with EZR PMID:21988832; IPI with EZR PMID:29568061; IPI with EZR PMID:31837246
- LCE1D (late cornified envelope 1D): enables, IPI with LCE1D PMID:32296183
- SMAD2: enables, IPI with SMAD2 PMID:11779503; IEA
- PRR20D: enables, IPI with PRR20D PMID:32296183
- H2BC10: enables, IPI with UniProtKB:P62807 PMID:25954010
- NOD1: enables, IDA PMID:10329646; IPI with NOD1 PMID:18186648
- FATE1: enables, IPI with FATE1 PMID:32296183
- EHD1: enables, IPI with EHD1 PMID:12121420; IPI with EHD1 PMID:32296183
- LCE4A: enables, IPI with LCE4A PMID:32296183
- ABCG4: enables, IDA PMID:27228027
- OGA: enables, IPI with OGA PMID:28319083; IPI with OGA PMID:28346407
- P4HA1: enables, IPI with P4HA1 PMID:24207127
- C1QTNF5: enables, IPI with C1QTNF5 PMID:16600989; IPI with C1QTNF5 PMID:24531000; IEA
- CHMP3: enables, IPI with CHMP3 PMID:17146056
- SLIT2: enables, IPI with SLIT2 PMID:19498462
- TPD52L1: enables, IPI with TPD52L1 PMID:9484778
- INS: enables, IPI with INS PMID:17472440; IPI with INS PMID:20738396; IPI with INS PMID:22854022; IPI with INS PMID:23106816; 2 more
- PRDM6 (PR/SET domain 6): enables, IPI with PRDM6 PMID:32296183; IEA
- SRM: enables, IPI with SRM PMID:17585781; IPI with SRM PMID:29892012; IPI with SRM PMID:31515488; IPI with SRM PMID:32296183
- ZBTB16: enables, IPI with ZBTB16 PMID:25416956; IPI with ZBTB16 PMID:27107012; IPI with ZBTB16 PMID:32296183; IPI with ZBTB16 PMID:9294197
- HMGCS2: enables, IDA PMID:20346956
- LDHA: enables, IPI with LDHA PMID:21988832; IPI with LDHA PMID:25502805; IPI with LDHA PMID:31515488; IPI with LDHA PMID:34381247
- CRKL: enables, IPI with CRKL PMID:17161365; IPI with CRKL PMID:19168626
- SULT4A1: enables, IPI with SULT4A1 PMID:19439498; IDA PMID:32152050; IPI with SULT4A1 PMID:32296183
- NEFL: enables, IPI with NEFL PMID:12432080
- TJP2: enables, IPI with TJP2 PMID:36115835
- PNMA5: enables, IPI with PNMA5 PMID:25416956; IPI with PNMA5 PMID:32296183
- ESR1: enables, IPI with ESR1 (occurs in nucleus; occurs in cytoplasm) PMID:11265755; IPI with ESR1 (occurs in nucleus; occurs in cytoplasm) PMID:11682626; IPI with ESR1 PMID:18474858; IPI with ESR1 PMID:19022902; 3 more
- KHK: enables, IDA PMID:19237742
- SMAD6: enables, IPI with SMAD6 PMID:9436979
- GRM5: enables, IPI with GRM5 PMID:30675062
- CCDC92: enables, IPI with CCDC92 PMID:32296183
- ATM: enables, IPI with ATM PMID:15790808
- MASP1: enables, IPI with MASP1 PMID:22854970; IPI with MASP1 PMID:23785123
- FMR1 (fragile X messenger ribonucleoprotein 1): enables, IDA PMID:11157796; IPI with FMR1 PMID:17850748; IPI with FMR1 PMID:21446998; IPI with FMR1 PMID:31413325
- CLDN16: enables, IDA PMID:28028216; ISS
- ARL6IP1: enables, IPI with ARL6IP1 PMID:25416956; IPI with ARL6IP1 PMID:32296183
- PPCS: enables, IPI with PPCS PMID:32296183
- CERT1: enables, IPI with CERT1 PMID:32296183
- ASS1: enables, IPI with ASS1 PMID:16189514; IPI with ASS1 PMID:21988832; IPI with ASS1 PMID:25416956
- BRAP: enables, IPI with BRAP PMID:14724641; IPI with BRAP PMID:25820252
- CEP83: enables, IPI with CEP83 PMID:32296183
- HCN4: enables, IPI with HCN4 PMID:22006928; IPI with HCN4 PMID:24776929
- DNPEP: enables, IPI with DNPEP PMID:25416956; IPI with DNPEP PMID:32296183
- ACCS: enables, IPI with ACCS PMID:16189514; IPI with ACCS PMID:25416956; IPI with ACCS PMID:31515488; IPI with ACCS PMID:32296183
- HMOX1: enables, IPI with HMOX1 PMID:19556236
- SP4: enables, IPI with SP4 PMID:32296183
- MTOR (mechanistic target of rapamycin kinase): enables, IPI with MTOR PMID:11438723; IPI with MTOR PMID:24670654
- CCL3 (C-C motif chemokine ligand 3): enables, IPI with CCL3 PMID:20959807
- NOTCH3: enables, IPI with NOTCH3 PMID:26051713
- APEH: enables, IPI with APEH PMID:16189514; IPI with APEH PMID:25416956; IPI with APEH PMID:31515488; IPI with APEH PMID:32296183
- ARID5A: enables, IPI with ARID5A PMID:32296183
- SLC2A1: enables, IPI with SLC2A1 PMID:1429721
- DAPK1: enables, IPI with DAPK1 PMID:19180116; IPI with DAPK1 PMID:19712061; IPI with DAPK1 PMID:21738225
- MKRN3: enables, IPI with MKRN3 PMID:22493164; IPI with MKRN3 PMID:25416956; IPI with MKRN3 PMID:32296183
- RIPK3: enables, IPI with RIPK3 PMID:22817896; EXP (has input RIPK3) PMID:36870681
- TRIML2 (tripartite motif family like 2): enables, IPI with TRIML2 PMID:32296183
- VAC14: enables, IPI with VAC14 PMID:32296183
- CRTAM (cytotoxic and regulatory T cell molecule): enables, IPI with CRTAM PMID:23583034; IPI with CRTAM PMID:23871486
- APOA1: enables, IPI with APOA1 PMID:17676061; IPI with APOA1 PMID:18719128; IPI with APOA1 PMID:20133843; IPI with APOA1 PMID:20884842; 6 more
- GSTA4: enables, IPI with GSTA4 PMID:16189514; IPI with GSTA4 PMID:25416956; IPI with GSTA4 PMID:32296183
- L1RE1: enables, IDA PMID:19139409; IPI with UniProtKB:Q9UN81 PMID:19139409; IPI with UniProtKB:Q9UN81 PMID:21822284
- FOXP2: enables, IPI with FOXP2 PMID:16407075; IPI with FOXP2 PMID:24893771; IPI with FOXP2 PMID:25609649; IEA
- GRB7: enables, IPI with GRB7 PMID:15841400
- ZNF114: enables, IPI with ZNF114 PMID:25416956; IPI with ZNF114 PMID:32296183
- VPS41: enables, IPI with VPS41 PMID:24210660
- PLEKHA3 (pleckstrin homology domain containing A3): enables, IPI with PLEKHA3 PMID:32296183
- DES: enables, IPI with DES PMID:21135508; IPI with DES PMID:32296183
- IGKV1-33: enables, IPI with UniProtKB:P01594 PMID:20462490
- PGAM2: enables, IPI with PGAM2 PMID:32296183
- SHTN1 (shootin 1): enables, IPI with SHTN1 PMID:32296183
- RAD52: enables, IPI with RAD52 PMID:10744977; IPI with RAD52 PMID:12370410; IPI with RAD52 PMID:12750383; IPI with RAD52 PMID:21804533; 1 more
- PHC2: enables, IPI with PHC2 PMID:16169070; IPI with PHC2 PMID:16189514; IPI with PHC2 PMID:25416956
- TRIM27: enables, IPI with TRIM27 PMID:17156811; IPI with TRIM27 PMID:22829933; IPI with TRIM27 PMID:25416956; IPI with TRIM27 PMID:27107012
- CYBRD1: enables, IDA PMID:30272000
- NKAPD1: enables, IPI with NKAPD1 PMID:32296183
- CEACAM16: enables, IDA PMID:25589040
- TMEM86B: enables, IPI with TMEM86B PMID:32296183
- STIL: enables, IPI with STIL (occurs in centriole) PMID:22020124; IPI with STIL (occurs in centriole) PMID:26188084
- KIF24: enables, IPI with KIF24 PMID:26290419
- IL37: enables, IPI with IL37 PMID:28783685
- TNFAIP3: enables, IPI with TNFAIP3 PMID:25416956; IPI with TNFAIP3 PMID:25502805; IPI with TNFAIP3 PMID:30561431; IPI with TNFAIP3 PMID:31515488; 1 more
- ATF3: enables, IPI with ATF3 PMID:18255255; IPI with ATF3 PMID:23661758
- TOR1B (torsin family 1 member B): enables, IPI with TOR1B PMID:20015956; IEA
- AGR2: enables, IPI with AGR2 PMID:23220234; IPI with AGR2 PMID:23274113
- HOOK1: enables, IPI with HOOK1 PMID:18799622; IPI with HOOK1 PMID:25416956; IPI with HOOK1 PMID:32073997; IPI with HOOK1 PMID:32296183
- TAT: enables, IPI with TAT PMID:25502805; IPI with TAT PMID:31515488; IPI with TAT PMID:32296183
- TIRAP: enables, IPI with TIRAP PMID:17258210; IPI with TIRAP PMID:21873236; IPI with TIRAP PMID:24275656; ISS
- SNX9: enables, IPI with SNX9 PMID:18940612; IPI with SNX9 PMID:23085988
- MLYCD: enables, IPI with MLYCD PMID:23791943
- SFTPC: enables, IPI with SFTPC PMID:25416956; IPI with SFTPC PMID:25910212; IPI with SFTPC PMID:31515488; IPI with SFTPC PMID:32296183
- ME1: enables, IPI with ME1 PMID:32296183; IPI with ME1 PMID:34547241
- DHRS4: enables, IDA PMID:18571493; IPI with DHRS4 PMID:18571493
- VSIR: enables, IPI with VSIR PMID:26228159
- KDM1A: enables, IPI with KDM1A PMID:23455924; IPI with KDM1A PMID:36321378
- CDH1: enables, IPI with CDH1 PMID:19114658; IPI with CDH1 PMID:19646884; IPI with CDH1 PMID:21300292; IPI with CDH1 PMID:23112161; 2 more
- INSR (insulin receptor): enables, IPI with INSR PMID:16957736; IPI with INSR PMID:18278056; IPI with INSR PMID:26853939
- DGCR8: enables, IPI with DGCR8 PMID:15574589; IPI with DGCR8 PMID:17159994; IEA
- ADORA2A: enables, IPI with ADORA2A PMID:18675812; IPI with ADORA2A PMID:19013155; IPI with ADORA2A PMID:29568380
- MET: enables, IPI with MET PMID:16537482; IPI with MET PMID:20624990
- ERN1 (endoplasmic reticulum to nucleus signaling 1): enables, IPI with ERN1 PMID:12637535; IPI with ERN1 PMID:16973740; IPI with ERN1 PMID:20798350; IPI with ERN1 PMID:21317875
- ACTG1 (actin gamma 1): enables, IPI with ACTG1 PMID:16189514; IPI with ACTG1 PMID:21516116; IPI with ACTG1 PMID:25416956; IPI with ACTG1 PMID:25910212
- TRA2B (transformer 2 beta homolog): enables, IDA PMID:10749975; IPI with TRA2B PMID:32296183
- STK26: enables, IPI with STK26 PMID:11741893
- DAPK3: enables, IPI with DAPK3 PMID:18239682; IPI with DAPK3 PMID:21487036
- KIF1A: enables, IPI with KIF1A PMID:22863567
- ZBTB2: enables, IPI with ZBTB2 PMID:32296183
- NME2: enables, IPI with NME2 PMID:21988832; IPI with NME2 PMID:33961781
- ATF6: enables, IPI with ATF6 PMID:20102225; IPI with ATF6 PMID:23661758; IPI with ATF6 PMID:25609649
- CARS1: enables, IPI with CARS1 PMID:17303165
- YWHAG: enables, IPI with YWHAG PMID:17085597; IPI with YWHAG PMID:20639859; IPI with YWHAG PMID:39251607; IEA
- TPM2: enables, IPI with TPM2 PMID:32296183; ISS; IEA
- AGER: enables, IPI with AGER PMID:24119142
- E2F7 (E2F transcription factor 7): enables, IPI with E2F7 PMID:15133492
- BEX3: enables, IPI with BEX3 PMID:25416956; IPI with BEX3 PMID:32296183
- NISCH: enables, IPI with NISCH PMID:23386062
- DBI: enables, IPI with DBI (part of protein-lipid complex) PMID:21079819
- HADH (hydroxyacyl-CoA dehydrogenase): enables, IDA PMID:10231530
- APIP: enables, IPI with APIP PMID:16189514; IPI with APIP PMID:19060904; IPI with APIP PMID:25416956; IPI with APIP PMID:31515488; 1 more
- ENG: enables, IPI with ENG PMID:28564608
- FBP1 (fructose-bisphosphatase 1): enables, IPI with FBP1 PMID:16169070; IPI with FBP1 PMID:16189514; IPI with FBP1 PMID:16442285; IPI with FBP1 PMID:18650089; 6 more
- ANXA6: enables, IPI with ANXA6 PMID:16605264
- SEPTIN5: enables, IPI with SEPTIN5 PMID:15214843; IPI with SEPTIN5 PMID:24722188; IPI with SEPTIN5 PMID:25416956
- NECAB1: enables, IPI with NECAB1 PMID:32296183
- MIEF1 (mitochondrial elongation factor 1): enables, IPI with MIEF1 PMID:21701560; IEA
- RBMX: enables, IDA PMID:10749975; IPI with RBMX PMID:25416956; IPI with RBMX PMID:27107012; IPI with RBMX PMID:32296183; 1 more
